Organism: Rattus norvegicus
Source: Gene Ontology annotations
Aspect: molecular function
Evidence codes: IBA biological aspect of ancestor; IEA electronic annotation; ISO sequence orthology

Genes annotated directly (3):
- C3ar1: enables, IEA
- C5ar1: enables, IEA
- Cr2: enables, ISO

Genes annotated directly: enables, IBA (5):
Cmklr1, Fpr1, Fpr2, Fpr2l1, Fpr2l3

Further genes annotated to more specific terms (1):
C5ar2

GO term: complement receptor activity
Combining with any component or product of the complement cascade and transmitting the signal from one side of the membrane to the other to initiate a change in cell activity.
Identifier: GO:0004875
Parent terms: is a transmembrane signaling receptor activity; is a immune receptor activity
Child terms with annotated genes: complement component C3a receptor activity (1); complement component C5a receptor activity (3)
